Organism: Homo sapiens
Source: ChEA3 tissue library, pancreas
Content: genes co-expressed with the factor in samples of this tissue

Co-expressed genes (300):
ZBTB21, MTRF1L, MTCO1P11, ASB14, AC016894.1, MTERF1, LATS1, EBLN2, PLET1, C1QTNF3-AMACR, MAP4K3, INVS, ATP5PDP4, RP11-367O10.1, TRAPPC13, RMP64, AC016549.1, CBLL1, COX6CP8, FBXO16, NDUFB10P2, KCNJ13, TASP1, KANSL2, RP11-526D8.11,
RP11-366M4.11, MTCYBP32, ZNF253, MBNL2, RP1-37M3.8, HMGB3P7, MTND3P8, PAICSP1, GPR75, RP5-926E3.1, RFPL3S, WFDC12, TAS2R63P, RP11-548H18.2, NDUFAF4P4, MAMLD1, ZNF615, USP45, MTND5P26, ABHD17B, FTH1P14, FAM120B, CPNE8, MAPK1IP1L, RNF141,
ZNF507, YTHDC2, ATG4A, RAB39A, DTNA, MTCO3P46, RLF, CTD-2325K12.1, PSMD6, RPS29P25, LRRTM2, VEZF1, MRPL35P2, RP11-713H12.2, HNRNPA1P42, ZNF571, PIAS1, COX7CP1, CACYBPP1, UBQLN2, HELQ, RP11-592P9.3, AC004980.9, FAM167A, BP-21201H5.1,
RP1-37N7.6, OCLM, RGS7, TET2, MTND4LP21, ZNF134, CSNK1G1, NPM1P41, UBE2D3, RP11-169I9.2, TENM1, ATP5MKP1, PDK3, MTND4P32, HNRNPA1P68, ZNF222, CNOT4, MTND6P14, ZNF35, ZNF582, AGFG1, USP30, USP27X, C3orf38, MTND2P2,
ZNF564, SNTG2, C3orf49, RP11-571F15.2, GRIA3, HADHAP1, CACNB2, RP11-5A11.2, RP11-293G6__B.8, MBIP, RP11-365D9.1, ST7, GLUD1P9, PPP4R4, IFIT5, MTATP6P11, SETP10, GALNT13, SOX5, RP11-112L18.1, SYNJ1, RBM11, RP11-927P21.12, NLGN1, CEP68,
SNX2, HSPA8P19, RP11-144H23.2, BACH2, FBXO30, RP11-289A15.1, SLC35F4, MTND1P11, PDS5B, MTHFD1P1, RP11-453N18.1, HNRNPA1P15, BRAF, AIG1P1, AURKAP1, ELL2, R3HCC1L, ATXN7, RPL12P20, HOMER1, ZNF699, RP11-353J17.3, MTF1, RP11-27G13.5, UBE2Q2P8,
CYB5D1, OR1A2, MCPH1, AC000374.1, DNAJC19P5, RP11-758I14.2, RP11-82O19.2, RP11-296L22.7, RP11-759A9.2, LINGO2, RP11-359I18.1, SNRPGP3, TPM3P1, IFNW1, MTCO3P19, RP11-174N3.4, DAO, NAF1, GNAI1, LRRC4, RPL36AP33, AMMECR1LP1, CREB5, MTND4LP24, ZNF852,
RP11-677N16.1, HNRNPA1P9, PHKA1P1, KLHL20, MTND4P14, DCP1B, KRABD4, CTA-298G8.2, AP000662.9, ZNF287, UTP3, ODAD4, TTC21B, OR5AU1, CTXND1, SLC22A4, RP11-115P21.1, TAS2R46, SCFD1, OMG, RAB7A, SEMA3E, PCDHA5, MTND5P2, MTCYBP6,
CCR9, GRAMD2B, MTND5P15, PABPC1P11, TENT5A, TPT1P10, PBX3, CRY1, RP11-33A14.3, BP-2171C21.2, LYG1, MYNN, MTND5P19, RMDN2, TOR1AIP1, DUSP11, ANGPTL5, ZSCAN12P1, OR2A7, AC008074.1, AQP4, RP11-317O24.3, RP11-359P18.8, ACMSD, SNRPGP4,
MS4A5, WAC, IKZF5, RALGAPA1P1, RP3-425C14.6, MTCO2P19, RP11-235P11.1, DSCAM, ZNF644, ZNF614, ZDHHC14, SLC10A5, RP11-98L12.2, MAPK10, TAS2R15P, RP11-167N24.3, RP11-479G22.7, RP3-354N19.3, RPF2P2, SPRED3, HNRNPA1P29, AC006153.3, RP1-302D9.5, SEC24B, KCNAB1,
RP1-130L23.1, RFKP1, METTL14, ST18, RP11-724O16.1, RP11-435F13.2, ZNF136, GJB7, NUTM2HP, GPR135, ATP5MFP6, ZFP3, RNF32, HNRNPA3P9, EEF1B2P7, MFSD8, DDI2, FAM135A, RP11-475D10.5, KIAA0753, HIGD1AP17, OR8G2P, CDC14A, NEK10, RP11-15H20.8,
MAP2K4, DENND4A, HNRNPA1P45, AOX2P, AC012513.4, RP3-406A7.5, MTATP6P19, RP11-1174L13.2, DNAJB7, ZFP28, SGCZ, LMCD1, RNF150, NPM1P17, HLA-DPB2, RBM18, RP5-1052I5.2, ZNF90P2, PCDHA7, RP11-719C20.1, SEC61A2, GPRASP3, RP4-635E18.9, DNAJC19P1, HELZ

Transcription factor: HDX (highly divergent homeobox)
